Type 1 muscle fiber atrophy
Homo sapiens, DisGeNET, all sources

UMLS: C4023180
Class: Disease or Syndrome

Score 0.1 to 0.3 (15):
ACTA1 EMD FHL1 ITGA7 LMNA MYL2 RYR1 TPM2 TPM3 HACD1 SYNE2 SYNE1 MAP3K20 SELENON TMEM43

Score below 0.1, mostly text-mined (1):
- AFG3L2 (AFG3 like matrix AAA peptidase subunit 2)
